# Fibular Aplasia

Organism: Homo sapiens
Source: Harmonizome dataset DisGeNET Gene-Phenotype Associations
Set type: phenotype
Association: gene-phenotype associations curated from genetic association studies
Measurement: genetic association by data aggregation from genome-wide association and other genetic association studies

Absence of the fibula. (Human Phenotype Ontology, HP_0002990)

Genes (9):
AMER1, BMPR1B, FLNA, FLNB, GDF5, LMBR1, RBM8A, TBX15, WNT7A

Link: https://www.disgenet.org/browser/0/1/0/C1836186
